PMC3110626__F1
Homo sapiens, Harmonizome dataset PFOCR Pathway Figure Associations 2024

Frequent genetic abnormalities of the PI3K/AKT pathway in primary ovarian cancer predict patient outcome (Pathway Figure Optical Character Recognition, )

Study: PMC3110626
Link: https://pfocr.wikipathways.org/figures/PMC3110626__F1.html
Set type: pathway
Association: protein-pathway associations extracted from figures in published literature
Measurement: association by literature curation

Genes (19):
- PIK3CA (phosphatidylinositol-4,5-bisphosphate 3-kinase catalytic subunit alpha)
- MTOR (mechanistic target of rapamycin kinase)
- PDK1 (pyruvate dehydrogenase kinase 1)
- AKT2 (AKT serine/threonine kinase 2)
- PIK3R4 (phosphoinositide-3-kinase regulatory subunit 4)
- MDM2 (MDM2 proto-oncogene)
- CCND1 (cyclin D1)
- TERT (telomerase reverse transcriptase)
- PIK3CB (phosphatidylinositol-4,5-bisphosphate 3-kinase catalytic subunit beta)
- PTEN (phosphatase and tensin homolog)
- AKT1 (AKT serine/threonine kinase 1)
- BAD (BCL2 associated agonist of cell death)
- PIK3R2 (phosphoinositide-3-kinase regulatory subunit 2)
- PIK3CG (phosphatidylinositol-4,5-bisphosphate 3-kinase catalytic subunit gamma)
- PIK3R3 (phosphoinositide-3-kinase regulatory subunit 3)
- PIK3CD (phosphatidylinositol-4,5-bisphosphate 3-kinase catalytic subunit delta)
- PIK3R1 (phosphoinositide-3-kinase regulatory subunit 1)
- AKT3 (AKT serine/threonine kinase 3)
- RBL2 (RB transcriptional corepressor like 2)
